TG(16:1(9Z)/24:1(15Z)/24:1(15Z))
Homo sapiens, Harmonizome dataset HMDB Metabolites of Enzymes

Link: http://www.hmdb.ca/metabolites/HMDB48727
Set type: metabolite
Association: protein-metabolite associations by manual literature curation
Measurement: association by literature curation

Genes (34):
- APOA1 (apolipoprotein A1)
- APOA4 (apolipoprotein A4)
- APOA5 (apolipoprotein A5)
- APOB (apolipoprotein B)
- APOC3 (apolipoprotein C3)
- APOE (apolipoprotein E)
- CD36 (CD36 molecule (CD36 blood group))
- CEL (carboxyl ester lipase)
- CES1 (carboxylesterase 1)
- CETP (cholesteryl ester transfer protein)
- CPT1A (carnitine palmitoyltransferase 1A)
- CPT1B (carnitine palmitoyltransferase 1B)
- CPT2 (carnitine palmitoyltransferase 2)
- DGAT1 (diacylglycerol O-acyltransferase 1)
- DGAT2 (diacylglycerol O-acyltransferase 2)
- LIPA (lipase A, lysosomal acid type)
- LIPC (lipase C, hepatic type)
- LIPE (lipase E, hormone sensitive type)
- LIPF (lipase F, gastric type)
- LIPG (lipase G, endothelial type)
- LPL (lipoprotein lipase)
- MGLL (monoglyceride lipase)
- MOGAT1 (monoacylglycerol O-acyltransferase 1)
- MOGAT2 (monoacylglycerol O-acyltransferase 2)
- MOGAT3 (monoacylglycerol O-acyltransferase 3)
- MTTP (microsomal triglyceride transfer protein)
- P4HB (prolyl 4-hydroxylase subunit beta)
- PLB1 (phospholipase B1)
- PNLIP (pancreatic lipase)
- PNLIPRP1 (pancreatic lipase related protein 1)
- PNLIPRP2 (pancreatic lipase related protein 2 (gene/pseudogene))
- PNPLA3 (patatin like domain 3, 1-acylglycerol-3-phosphate O-acyltransferase)
- PNPLA4 (patatin like domain 4, phospholipase and triacylglycerol lipase)
- SLC27A1 (solute carrier family 27 member 1)
